microRNA set: positive regulation of hepatocyte apoptotic process (GO:1903945)
Species: Homo sapiens
Database: miEAA, GO Annotations mature

microRNAs (1):
hsa-miR-675-5p
